microRNA set: mitotic cell cycle (GO:0000278)
Species: Homo sapiens
Database: miEAA, GO Annotations indirect mature

microRNAs (1342):
hsa-let-7a-2-3p, hsa-let-7a-3p, hsa-let-7a-5p, hsa-let-7b-3p, hsa-let-7b-5p, hsa-let-7c-3p, hsa-let-7c-5p, hsa-let-7d-5p, hsa-let-7e-5p, hsa-let-7f-1-3p, hsa-let-7f-2-3p, hsa-let-7f-5p, hsa-let-7g-3p, hsa-let-7g-5p, hsa-let-7i-5p, hsa-miR-1-3p, hsa-miR-100-5p, hsa-miR-101-3p, hsa-miR-103a-3p, hsa-miR-105-5p, hsa-miR-106a-3p, hsa-miR-106a-5p, hsa-miR-106b-5p, hsa-miR-107, hsa-miR-10a-3p,
hsa-miR-10a-5p, hsa-miR-10b-3p, hsa-miR-10b-5p, hsa-miR-1178-5p, hsa-miR-1179, hsa-miR-1180-3p, hsa-miR-1182, hsa-miR-1183, hsa-miR-1185-1-3p, hsa-miR-1185-2-3p, hsa-miR-1200, hsa-miR-1207-5p, hsa-miR-122-5p, hsa-miR-1224-3p, hsa-miR-1224-5p, hsa-miR-1225-3p, hsa-miR-1226-3p, hsa-miR-1226-5p, hsa-miR-1228-3p, hsa-miR-1229-3p, hsa-miR-1231, hsa-miR-1233-3p, hsa-miR-1233-5p, hsa-miR-1236-3p, hsa-miR-1236-5p,
hsa-miR-1238-3p, hsa-miR-124-3p, hsa-miR-1245a, hsa-miR-1245b-3p, hsa-miR-1247-3p, hsa-miR-1248, hsa-miR-1249-5p, hsa-miR-1250-3p, hsa-miR-1250-5p, hsa-miR-1252-3p, hsa-miR-1253, hsa-miR-125a-3p, hsa-miR-125a-5p, hsa-miR-125b-2-3p, hsa-miR-125b-5p, hsa-miR-126-5p, hsa-miR-1260b, hsa-miR-1265, hsa-miR-1268a, hsa-miR-1268b, hsa-miR-127-5p, hsa-miR-1270, hsa-miR-1271-3p, hsa-miR-1271-5p, hsa-miR-1272,
hsa-miR-1273h-5p, hsa-miR-1275, hsa-miR-1276, hsa-miR-1277-5p, hsa-miR-1279, hsa-miR-128-3p, hsa-miR-1281, hsa-miR-1283, hsa-miR-1285-3p, hsa-miR-1287-3p, hsa-miR-1288-5p, hsa-miR-129-1-3p, hsa-miR-1290, hsa-miR-1292-3p, hsa-miR-1296-5p, hsa-miR-1297, hsa-miR-1301-3p, hsa-miR-1303, hsa-miR-1304-3p, hsa-miR-1305, hsa-miR-1306-5p, hsa-miR-1307-3p, hsa-miR-130a-3p, hsa-miR-130b-3p, hsa-miR-130b-5p,
hsa-miR-132-3p, hsa-miR-1321, hsa-miR-1322, hsa-miR-1323, hsa-miR-133a-5p, hsa-miR-133b, hsa-miR-1343-3p, hsa-miR-1343-5p, hsa-miR-135a-3p, hsa-miR-135a-5p, hsa-miR-135b-5p, hsa-miR-137-3p, hsa-miR-138-5p, hsa-miR-139-3p, hsa-miR-139-5p, hsa-miR-140-3p, hsa-miR-142-3p, hsa-miR-143-3p, hsa-miR-143-5p, hsa-miR-145-3p, hsa-miR-1468-3p, hsa-miR-146a-5p, hsa-miR-146b-5p, hsa-miR-1470, hsa-miR-148a-3p,
hsa-miR-148a-5p, hsa-miR-148b-3p, hsa-miR-149-3p, hsa-miR-149-5p, hsa-miR-150-3p, hsa-miR-150-5p, hsa-miR-153-3p, hsa-miR-153-5p, hsa-miR-1537-5p, hsa-miR-154-5p, hsa-miR-155-5p, hsa-miR-1587, hsa-miR-15a-5p, hsa-miR-15b-5p, hsa-miR-16-1-3p, hsa-miR-16-2-3p, hsa-miR-16-5p, hsa-miR-17-3p, hsa-miR-17-5p, hsa-miR-181a-2-3p, hsa-miR-181a-5p, hsa-miR-181b-5p, hsa-miR-181c-5p, hsa-miR-181d-5p, hsa-miR-182-5p,
hsa-miR-1825, hsa-miR-1827, hsa-miR-183-3p, hsa-miR-183-5p, hsa-miR-185-3p, hsa-miR-185-5p, hsa-miR-186-3p, hsa-miR-186-5p, hsa-miR-187-3p, hsa-miR-188-3p, hsa-miR-188-5p, hsa-miR-18a-3p, hsa-miR-18a-5p, hsa-miR-18b-5p, hsa-miR-1908-5p, hsa-miR-1909-3p, hsa-miR-190a-3p, hsa-miR-1910-3p, hsa-miR-1911-5p, hsa-miR-1913, hsa-miR-1914-5p, hsa-miR-192-5p, hsa-miR-193a-3p, hsa-miR-193a-5p, hsa-miR-193b-3p,
hsa-miR-195-3p, hsa-miR-195-5p, hsa-miR-196a-3p, hsa-miR-196a-5p, hsa-miR-196b-5p, hsa-miR-197-3p, hsa-miR-1976, hsa-miR-198, hsa-miR-199a-3p, hsa-miR-199a-5p, hsa-miR-199b-5p, hsa-miR-19a-3p, hsa-miR-19b-3p, hsa-miR-200a-3p, hsa-miR-200a-5p, hsa-miR-200b-3p, hsa-miR-200b-5p, hsa-miR-200c-3p, hsa-miR-200c-5p, hsa-miR-202-3p, hsa-miR-202-5p, hsa-miR-203a-3p, hsa-miR-204-5p, hsa-miR-205-3p, hsa-miR-205-5p,
hsa-miR-2053, hsa-miR-2054, hsa-miR-206, hsa-miR-208a-3p, hsa-miR-208b-3p, hsa-miR-20a-5p, hsa-miR-20b-5p, hsa-miR-21-5p, hsa-miR-210-3p, hsa-miR-211-3p, hsa-miR-211-5p, hsa-miR-2110, hsa-miR-2113, hsa-miR-2114-5p, hsa-miR-2115-5p, hsa-miR-2116-3p, hsa-miR-2117, hsa-miR-212-3p, hsa-miR-212-5p, hsa-miR-214-3p, hsa-miR-214-5p, hsa-miR-215-3p, hsa-miR-215-5p, hsa-miR-216a-5p, hsa-miR-216b-3p,
hsa-miR-216b-5p, hsa-miR-218-2-3p, hsa-miR-218-5p, hsa-miR-219a-1-3p, hsa-miR-219a-2-3p, hsa-miR-219b-3p, hsa-miR-22-3p, hsa-miR-22-5p, hsa-miR-221-3p, hsa-miR-221-5p, hsa-miR-222-3p, hsa-miR-222-5p, hsa-miR-224-3p, hsa-miR-2276-3p, hsa-miR-2276-5p, hsa-miR-2392, hsa-miR-23a-3p, hsa-miR-23a-5p, hsa-miR-23b-3p, hsa-miR-23b-5p, hsa-miR-24-1-5p, hsa-miR-24-2-5p, hsa-miR-24-3p, hsa-miR-2467-3p, hsa-miR-25-3p,
hsa-miR-25-5p, hsa-miR-2681-3p, hsa-miR-2682-5p, hsa-miR-26a-1-3p, hsa-miR-26a-2-3p, hsa-miR-26a-5p, hsa-miR-26b-5p, hsa-miR-27a-3p, hsa-miR-27a-5p, hsa-miR-27b-3p, hsa-miR-27b-5p, hsa-miR-28-3p, hsa-miR-28-5p, hsa-miR-2909, hsa-miR-296-3p, hsa-miR-296-5p, hsa-miR-298, hsa-miR-299-3p, hsa-miR-29a-3p, hsa-miR-29a-5p, hsa-miR-29b-3p, hsa-miR-29c-3p, hsa-miR-300, hsa-miR-301a-3p, hsa-miR-301b-3p,
hsa-miR-302a-3p, hsa-miR-302a-5p, hsa-miR-302b-3p, hsa-miR-302b-5p, hsa-miR-302c-3p, hsa-miR-302c-5p, hsa-miR-302d-3p, hsa-miR-302d-5p, hsa-miR-302e, hsa-miR-302f, hsa-miR-3065-3p, hsa-miR-3065-5p, hsa-miR-3074-5p, hsa-miR-30a-3p, hsa-miR-30a-5p, hsa-miR-30b-3p, hsa-miR-30b-5p, hsa-miR-30c-1-3p, hsa-miR-30c-2-3p, hsa-miR-30c-5p, hsa-miR-30d-3p, hsa-miR-30d-5p, hsa-miR-30e-3p, hsa-miR-30e-5p, hsa-miR-31-3p,
hsa-miR-3117-3p, hsa-miR-3119, hsa-miR-3120-3p, hsa-miR-3121-3p, hsa-miR-3122, hsa-miR-3123, hsa-miR-3124-3p, hsa-miR-3125, hsa-miR-3126-5p, hsa-miR-3127-5p, hsa-miR-3129-3p, hsa-miR-3130-3p, hsa-miR-3133, hsa-miR-3134, hsa-miR-3135b, hsa-miR-3139, hsa-miR-3145-5p, hsa-miR-3148, hsa-miR-3150a-3p, hsa-miR-3150b-3p, hsa-miR-3152-3p, hsa-miR-3152-5p, hsa-miR-3153, hsa-miR-3155a, hsa-miR-3155b,
hsa-miR-3157-5p, hsa-miR-3158-5p, hsa-miR-3160-3p, hsa-miR-3160-5p, hsa-miR-3161, hsa-miR-3162-5p, hsa-miR-3163, hsa-miR-3164, hsa-miR-3165, hsa-miR-3167, hsa-miR-3169, hsa-miR-3173-3p, hsa-miR-3175, hsa-miR-3176, hsa-miR-3184-5p, hsa-miR-3185, hsa-miR-3187-3p, hsa-miR-3187-5p, hsa-miR-3189-3p, hsa-miR-3189-5p, hsa-miR-3190-3p, hsa-miR-3190-5p, hsa-miR-3199, hsa-miR-32-5p, hsa-miR-3201,
hsa-miR-320a-3p, hsa-miR-320b, hsa-miR-320c, hsa-miR-320e, hsa-miR-324-3p, hsa-miR-324-5p, hsa-miR-325, hsa-miR-328-3p, hsa-miR-328-5p, hsa-miR-329-3p, hsa-miR-330-3p, hsa-miR-331-3p, hsa-miR-335-3p, hsa-miR-335-5p, hsa-miR-337-3p, hsa-miR-337-5p, hsa-miR-338-3p, hsa-miR-339-5p, hsa-miR-33a-3p, hsa-miR-340-3p, hsa-miR-340-5p, hsa-miR-342-3p, hsa-miR-345-3p, hsa-miR-34a-5p, hsa-miR-34b-5p,
hsa-miR-34c-5p, hsa-miR-3529-3p, hsa-miR-3529-5p, hsa-miR-3606-3p, hsa-miR-3606-5p, hsa-miR-361-3p, hsa-miR-361-5p, hsa-miR-3611, hsa-miR-3612, hsa-miR-3613-3p, hsa-miR-3613-5p, hsa-miR-3616-3p, hsa-miR-3616-5p, hsa-miR-3619-5p, hsa-miR-362-3p, hsa-miR-3620-5p, hsa-miR-3621, hsa-miR-3622a-3p, hsa-miR-3622b-3p, hsa-miR-3622b-5p, hsa-miR-363-3p, hsa-miR-3646, hsa-miR-3650, hsa-miR-3652, hsa-miR-3659,
hsa-miR-365a-3p, hsa-miR-365a-5p, hsa-miR-365b-5p, hsa-miR-3662, hsa-miR-3663-3p, hsa-miR-3663-5p, hsa-miR-3664-5p, hsa-miR-3665, hsa-miR-3666, hsa-miR-3667-3p, hsa-miR-3667-5p, hsa-miR-367-3p, hsa-miR-3671, hsa-miR-3674, hsa-miR-3675-3p, hsa-miR-3675-5p, hsa-miR-3677-5p, hsa-miR-3678-3p, hsa-miR-3679-3p, hsa-miR-3686, hsa-miR-3688-3p, hsa-miR-3689a-3p, hsa-miR-3689a-5p, hsa-miR-3689b-3p, hsa-miR-3689b-5p,
hsa-miR-3689c, hsa-miR-3689e, hsa-miR-3689f, hsa-miR-369-3p, hsa-miR-3690, hsa-miR-3714, hsa-miR-371a-5p, hsa-miR-371b-3p, hsa-miR-371b-5p, hsa-miR-372-3p, hsa-miR-372-5p, hsa-miR-373-3p, hsa-miR-373-5p, hsa-miR-374a-5p, hsa-miR-374b-3p, hsa-miR-374b-5p, hsa-miR-375-3p, hsa-miR-376a-2-5p, hsa-miR-376a-5p, hsa-miR-377-3p, hsa-miR-377-5p, hsa-miR-378a-3p, hsa-miR-378a-5p, hsa-miR-378j, hsa-miR-379-3p,
hsa-miR-379-5p, hsa-miR-380-3p, hsa-miR-381-3p, hsa-miR-382-5p, hsa-miR-383-3p, hsa-miR-3907, hsa-miR-3909, hsa-miR-3911, hsa-miR-3912-5p, hsa-miR-3913-5p, hsa-miR-3916, hsa-miR-3918, hsa-miR-3919, hsa-miR-3920, hsa-miR-3921, hsa-miR-3922-3p, hsa-miR-3922-5p, hsa-miR-3925-3p, hsa-miR-3925-5p, hsa-miR-3926, hsa-miR-3927-3p, hsa-miR-3928-5p, hsa-miR-3929, hsa-miR-3934-3p, hsa-miR-3934-5p,
hsa-miR-3935, hsa-miR-3938, hsa-miR-3940-3p, hsa-miR-3941, hsa-miR-3942-3p, hsa-miR-3943, hsa-miR-3944-5p, hsa-miR-3945, hsa-miR-3973, hsa-miR-3974, hsa-miR-3976, hsa-miR-3978, hsa-miR-410-3p, hsa-miR-411-3p, hsa-miR-412-3p, hsa-miR-421, hsa-miR-423-3p, hsa-miR-423-5p, hsa-miR-424-5p, hsa-miR-425-5p, hsa-miR-4251, hsa-miR-4252, hsa-miR-4253, hsa-miR-4254, hsa-miR-4257,
hsa-miR-4258, hsa-miR-4259, hsa-miR-4262, hsa-miR-4263, hsa-miR-4264, hsa-miR-4269, hsa-miR-4270, hsa-miR-4271, hsa-miR-4273, hsa-miR-4275, hsa-miR-4279, hsa-miR-4282, hsa-miR-4283, hsa-miR-4284, hsa-miR-4286, hsa-miR-429, hsa-miR-4291, hsa-miR-4293, hsa-miR-4295, hsa-miR-4297, hsa-miR-4299, hsa-miR-4300, hsa-miR-4301, hsa-miR-4303, hsa-miR-4305,
hsa-miR-4306, hsa-miR-4311, hsa-miR-4319, hsa-miR-432-3p, hsa-miR-432-5p, hsa-miR-4323, hsa-miR-4324, hsa-miR-4326, hsa-miR-4328, hsa-miR-4329, hsa-miR-433-3p, hsa-miR-4418, hsa-miR-4421, hsa-miR-4422, hsa-miR-4427, hsa-miR-4428, hsa-miR-4430, hsa-miR-4432, hsa-miR-4433a-3p, hsa-miR-4433b-3p, hsa-miR-4433b-5p, hsa-miR-4435, hsa-miR-4436b-3p, hsa-miR-4436b-5p, hsa-miR-4437,
hsa-miR-4438, hsa-miR-4441, hsa-miR-4443, hsa-miR-4446-3p, hsa-miR-4446-5p, hsa-miR-4447, hsa-miR-4448, hsa-miR-4451, hsa-miR-4452, hsa-miR-4453, hsa-miR-4456, hsa-miR-4457, hsa-miR-4458, hsa-miR-4463, hsa-miR-4465, hsa-miR-4467, hsa-miR-4469, hsa-miR-4470, hsa-miR-4471, hsa-miR-4472, hsa-miR-4473, hsa-miR-4474-5p, hsa-miR-4475, hsa-miR-4476, hsa-miR-4477a,
hsa-miR-4477b, hsa-miR-4478, hsa-miR-448, hsa-miR-4480, hsa-miR-4485-3p, hsa-miR-4485-5p, hsa-miR-4487, hsa-miR-4489, hsa-miR-4490, hsa-miR-4491, hsa-miR-4492, hsa-miR-4493, hsa-miR-4495, hsa-miR-4498, hsa-miR-4499, hsa-miR-449b-3p, hsa-miR-449c-5p, hsa-miR-4500, hsa-miR-4501, hsa-miR-4505, hsa-miR-4508, hsa-miR-4509, hsa-miR-450a-1-3p, hsa-miR-4510, hsa-miR-4511,
hsa-miR-4514, hsa-miR-4517, hsa-miR-451a, hsa-miR-451b, hsa-miR-4524a-3p, hsa-miR-4524a-5p, hsa-miR-4524b-5p, hsa-miR-4525, hsa-miR-4528, hsa-miR-4529-5p, hsa-miR-4530, hsa-miR-4531, hsa-miR-4533, hsa-miR-4534, hsa-miR-4536-5p, hsa-miR-4538, hsa-miR-454-3p, hsa-miR-455-3p, hsa-miR-455-5p, hsa-miR-4632-5p, hsa-miR-4634, hsa-miR-4638-5p, hsa-miR-4641, hsa-miR-4643, hsa-miR-4644,
hsa-miR-4645-3p, hsa-miR-4646-3p, hsa-miR-4649-3p, hsa-miR-4650-3p, hsa-miR-4652-3p, hsa-miR-4652-5p, hsa-miR-4653-5p, hsa-miR-4656, hsa-miR-4657, hsa-miR-4658, hsa-miR-4659a-3p, hsa-miR-4659a-5p, hsa-miR-4659b-3p, hsa-miR-4659b-5p, hsa-miR-466, hsa-miR-4660, hsa-miR-4662a-3p, hsa-miR-4663, hsa-miR-4665-5p, hsa-miR-4666a-3p, hsa-miR-4666a-5p, hsa-miR-4667-3p, hsa-miR-4667-5p, hsa-miR-4668-3p, hsa-miR-4668-5p,
hsa-miR-4670-3p, hsa-miR-4671-3p, hsa-miR-4671-5p, hsa-miR-4672, hsa-miR-4674, hsa-miR-4676-5p, hsa-miR-4677-3p, hsa-miR-4679, hsa-miR-4680-3p, hsa-miR-4683, hsa-miR-4684-3p, hsa-miR-4684-5p, hsa-miR-4688, hsa-miR-4689, hsa-miR-4690-5p, hsa-miR-4691-5p, hsa-miR-4692, hsa-miR-4693-3p, hsa-miR-4694-3p, hsa-miR-4695-5p, hsa-miR-4696, hsa-miR-4698, hsa-miR-4699-3p, hsa-miR-4700-3p, hsa-miR-4700-5p,
hsa-miR-4701-5p, hsa-miR-4703-3p, hsa-miR-4708-3p, hsa-miR-4708-5p, hsa-miR-4713-5p, hsa-miR-4714-5p, hsa-miR-4716-5p, hsa-miR-4717-5p, hsa-miR-4718, hsa-miR-4719, hsa-miR-4720-5p, hsa-miR-4721, hsa-miR-4722-3p, hsa-miR-4722-5p, hsa-miR-4723-5p, hsa-miR-4725-3p, hsa-miR-4728-5p, hsa-miR-4731-5p, hsa-miR-4732-3p, hsa-miR-4732-5p, hsa-miR-4733-3p, hsa-miR-4735-5p, hsa-miR-4736, hsa-miR-4738-3p, hsa-miR-4739,
hsa-miR-4740-3p, hsa-miR-4742-3p, hsa-miR-4744, hsa-miR-4747-5p, hsa-miR-4751, hsa-miR-4752, hsa-miR-4753-3p, hsa-miR-4753-5p, hsa-miR-4755-3p, hsa-miR-4755-5p, hsa-miR-4756-3p, hsa-miR-4756-5p, hsa-miR-4757-5p, hsa-miR-4759, hsa-miR-4760-3p, hsa-miR-4761-3p, hsa-miR-4762-5p, hsa-miR-4763-3p, hsa-miR-4764-3p, hsa-miR-4764-5p, hsa-miR-4765, hsa-miR-4766-3p, hsa-miR-4767, hsa-miR-4768-3p, hsa-miR-4768-5p,
hsa-miR-4770, hsa-miR-4772-3p, hsa-miR-4773, hsa-miR-4774-3p, hsa-miR-4776-3p, hsa-miR-4777-3p, hsa-miR-4777-5p, hsa-miR-4778-3p, hsa-miR-4778-5p, hsa-miR-4779, hsa-miR-4781-5p, hsa-miR-4782-5p, hsa-miR-4784, hsa-miR-4786-3p, hsa-miR-4786-5p, hsa-miR-4789-3p, hsa-miR-4790-3p, hsa-miR-4790-5p, hsa-miR-4791, hsa-miR-4793-3p, hsa-miR-4794, hsa-miR-4795-3p, hsa-miR-4795-5p, hsa-miR-4796-3p, hsa-miR-4797-3p,
hsa-miR-4797-5p, hsa-miR-4799-3p, hsa-miR-4799-5p, hsa-miR-4803, hsa-miR-483-3p, hsa-miR-484, hsa-miR-485-3p, hsa-miR-485-5p, hsa-miR-486-3p, hsa-miR-486-5p, hsa-miR-487a-3p, hsa-miR-487b-3p, hsa-miR-488-3p, hsa-miR-488-5p, hsa-miR-490-5p, hsa-miR-493-5p, hsa-miR-494-3p, hsa-miR-495-3p, hsa-miR-496, hsa-miR-497-5p, hsa-miR-4999-5p, hsa-miR-499a-5p, hsa-miR-5000-5p, hsa-miR-5001-3p, hsa-miR-5001-5p,
hsa-miR-5003-5p, hsa-miR-5004-5p, hsa-miR-5006-3p, hsa-miR-5007-3p, hsa-miR-5007-5p, hsa-miR-5008-5p, hsa-miR-5009-3p, hsa-miR-500a-3p, hsa-miR-500a-5p, hsa-miR-500b-3p, hsa-miR-501-5p, hsa-miR-5010-3p, hsa-miR-5010-5p, hsa-miR-5011-5p, hsa-miR-503-5p, hsa-miR-504-3p, hsa-miR-5047, hsa-miR-505-3p, hsa-miR-505-5p, hsa-miR-506-3p, hsa-miR-507, hsa-miR-508-3p, hsa-miR-508-5p, hsa-miR-5088-5p, hsa-miR-509-3-5p,
hsa-miR-509-5p, hsa-miR-5093, hsa-miR-510-3p, hsa-miR-5100, hsa-miR-512-3p, hsa-miR-513a-3p, hsa-miR-513a-5p, hsa-miR-513b-3p, hsa-miR-513b-5p, hsa-miR-513c-3p, hsa-miR-513c-5p, hsa-miR-514a-5p, hsa-miR-514b-5p, hsa-miR-515-5p, hsa-miR-5186, hsa-miR-5187-3p, hsa-miR-5187-5p, hsa-miR-5189-3p, hsa-miR-5189-5p, hsa-miR-518a-5p, hsa-miR-518c-5p, hsa-miR-518d-5p, hsa-miR-518e-5p, hsa-miR-518f-5p, hsa-miR-5192,
hsa-miR-5196-5p, hsa-miR-519a-3p, hsa-miR-519a-5p, hsa-miR-519b-3p, hsa-miR-519b-5p, hsa-miR-519c-3p, hsa-miR-519c-5p, hsa-miR-519d-3p, hsa-miR-519d-5p, hsa-miR-519e-5p, hsa-miR-520a-3p, hsa-miR-520a-5p, hsa-miR-520b-3p, hsa-miR-520c-3p, hsa-miR-520c-5p, hsa-miR-520d-3p, hsa-miR-520d-5p, hsa-miR-520e-3p, hsa-miR-520f-3p, hsa-miR-520g-3p, hsa-miR-520h, hsa-miR-522-3p, hsa-miR-522-5p, hsa-miR-523-5p, hsa-miR-524-5p,
hsa-miR-525-5p, hsa-miR-526a-5p, hsa-miR-526b-3p, hsa-miR-526b-5p, hsa-miR-527, hsa-miR-532-3p, hsa-miR-539-3p, hsa-miR-541-5p, hsa-miR-542-3p, hsa-miR-543, hsa-miR-544a, hsa-miR-544b, hsa-miR-545-3p, hsa-miR-548a-3p, hsa-miR-548a-5p, hsa-miR-548aa, hsa-miR-548ab, hsa-miR-548ac, hsa-miR-548ad-5p, hsa-miR-548ae-3p, hsa-miR-548ae-5p, hsa-miR-548ah-3p, hsa-miR-548aj-3p, hsa-miR-548aj-5p, hsa-miR-548ak,
hsa-miR-548am-3p, hsa-miR-548am-5p, hsa-miR-548ao-5p, hsa-miR-548ap-3p, hsa-miR-548ap-5p, hsa-miR-548aq-3p, hsa-miR-548aq-5p, hsa-miR-548ar-3p, hsa-miR-548ar-5p, hsa-miR-548as-3p, hsa-miR-548as-5p, hsa-miR-548at-3p, hsa-miR-548au-3p, hsa-miR-548au-5p, hsa-miR-548av-3p, hsa-miR-548aw, hsa-miR-548ax, hsa-miR-548ay-3p, hsa-miR-548ay-5p, hsa-miR-548az-3p, hsa-miR-548az-5p, hsa-miR-548b-3p, hsa-miR-548b-5p, hsa-miR-548bb-3p, hsa-miR-548bb-5p,
hsa-miR-548c-3p, hsa-miR-548c-5p, hsa-miR-548d-3p, hsa-miR-548d-5p, hsa-miR-548e-3p, hsa-miR-548e-5p, hsa-miR-548f-3p, hsa-miR-548f-5p, hsa-miR-548g-3p, hsa-miR-548g-5p, hsa-miR-548h-3p, hsa-miR-548h-5p, hsa-miR-548i, hsa-miR-548j-3p, hsa-miR-548j-5p, hsa-miR-548n, hsa-miR-548o-3p, hsa-miR-548o-5p, hsa-miR-548p, hsa-miR-548s, hsa-miR-548t-3p, hsa-miR-548t-5p, hsa-miR-548u, hsa-miR-548w, hsa-miR-548x-3p,
hsa-miR-548x-5p, hsa-miR-548y, hsa-miR-548z, hsa-miR-549a-3p, hsa-miR-550a-3-5p, hsa-miR-550a-3p, hsa-miR-550a-5p, hsa-miR-550b-2-5p, hsa-miR-550b-3p, hsa-miR-551b-5p, hsa-miR-552-3p, hsa-miR-552-5p, hsa-miR-553, hsa-miR-554, hsa-miR-557, hsa-miR-5571-3p, hsa-miR-5571-5p, hsa-miR-5579-5p, hsa-miR-558, hsa-miR-5580-3p, hsa-miR-5581-5p, hsa-miR-5582-3p, hsa-miR-5583-3p, hsa-miR-5583-5p, hsa-miR-5584-5p,
hsa-miR-5586-5p, hsa-miR-5588-3p, hsa-miR-5588-5p, hsa-miR-5589-3p, hsa-miR-559, hsa-miR-5590-5p, hsa-miR-5591-5p, hsa-miR-561-3p, hsa-miR-5680, hsa-miR-5681a, hsa-miR-5681b, hsa-miR-5683, hsa-miR-5687, hsa-miR-5688, hsa-miR-569, hsa-miR-5692a, hsa-miR-5693, hsa-miR-5695, hsa-miR-5696, hsa-miR-5697, hsa-miR-5698, hsa-miR-5699-3p, hsa-miR-570-3p, hsa-miR-5700, hsa-miR-5706,
hsa-miR-571, hsa-miR-573, hsa-miR-574-3p, hsa-miR-574-5p, hsa-miR-575, hsa-miR-576-5p, hsa-miR-577, hsa-miR-578, hsa-miR-5787, hsa-miR-579-3p, hsa-miR-580-3p, hsa-miR-580-5p, hsa-miR-581, hsa-miR-583, hsa-miR-584-5p, hsa-miR-585-3p, hsa-miR-587, hsa-miR-588, hsa-miR-592, hsa-miR-593-3p, hsa-miR-593-5p, hsa-miR-597-3p, hsa-miR-597-5p, hsa-miR-598-3p, hsa-miR-601,
hsa-miR-603, hsa-miR-606, hsa-miR-607, hsa-miR-6072, hsa-miR-6074, hsa-miR-6077, hsa-miR-6079, hsa-miR-6083, hsa-miR-6085, hsa-miR-6086, hsa-miR-6088, hsa-miR-6089, hsa-miR-6090, hsa-miR-612, hsa-miR-6124, hsa-miR-6127, hsa-miR-6129, hsa-miR-613, hsa-miR-6130, hsa-miR-6133, hsa-miR-6134, hsa-miR-615-3p, hsa-miR-616-5p, hsa-miR-6165, hsa-miR-618,
hsa-miR-619-3p, hsa-miR-620, hsa-miR-623, hsa-miR-625-5p, hsa-miR-627-3p, hsa-miR-629-3p, hsa-miR-630, hsa-miR-634, hsa-miR-636, hsa-miR-637, hsa-miR-640, hsa-miR-642a-3p, hsa-miR-642a-5p, hsa-miR-642b-3p, hsa-miR-646, hsa-miR-6499-3p, hsa-miR-6499-5p, hsa-miR-650, hsa-miR-6501-3p, hsa-miR-6504-3p, hsa-miR-6507-3p, hsa-miR-6507-5p, hsa-miR-6509-3p, hsa-miR-651-3p, hsa-miR-651-5p,
hsa-miR-6510-5p, hsa-miR-6511a-3p, hsa-miR-6511a-5p, hsa-miR-6511b-3p, hsa-miR-6512-3p, hsa-miR-6512-5p, hsa-miR-6513-3p, hsa-miR-6513-5p, hsa-miR-6514-3p, hsa-miR-6515-5p, hsa-miR-6516-3p, hsa-miR-6516-5p, hsa-miR-652-3p, hsa-miR-653-5p, hsa-miR-654-3p, hsa-miR-656-3p, hsa-miR-657, hsa-miR-658, hsa-miR-660-3p, hsa-miR-661, hsa-miR-663a, hsa-miR-664a-3p, hsa-miR-664a-5p, hsa-miR-664b-3p, hsa-miR-665,
hsa-miR-668-3p, hsa-miR-670-3p, hsa-miR-670-5p, hsa-miR-671-5p, hsa-miR-6715b-3p, hsa-miR-6715b-5p, hsa-miR-6719-3p, hsa-miR-6720-3p, hsa-miR-6720-5p, hsa-miR-6722-3p, hsa-miR-6726-5p, hsa-miR-6727-3p, hsa-miR-6728-5p, hsa-miR-6729-3p, hsa-miR-6730-5p, hsa-miR-6731-5p, hsa-miR-6732-3p, hsa-miR-6733-5p, hsa-miR-6734-3p, hsa-miR-6734-5p, hsa-miR-6735-3p, hsa-miR-6735-5p, hsa-miR-6736-3p, hsa-miR-6739-5p, hsa-miR-6741-3p,
hsa-miR-6741-5p, hsa-miR-6742-3p, hsa-miR-6743-5p, hsa-miR-6744-3p, hsa-miR-6744-5p, hsa-miR-6746-5p, hsa-miR-6747-3p, hsa-miR-6748-3p, hsa-miR-6748-5p, hsa-miR-6749-3p, hsa-miR-675-5p, hsa-miR-6750-5p, hsa-miR-6752-3p, hsa-miR-6754-5p, hsa-miR-6757-5p, hsa-miR-6758-3p, hsa-miR-6758-5p, hsa-miR-6759-3p, hsa-miR-6760-5p, hsa-miR-6761-5p, hsa-miR-6763-5p, hsa-miR-6765-3p, hsa-miR-6768-5p, hsa-miR-6770-3p, hsa-miR-6770-5p,
hsa-miR-6771-3p, hsa-miR-6771-5p, hsa-miR-6773-3p, hsa-miR-6777-5p, hsa-miR-6778-3p, hsa-miR-6778-5p, hsa-miR-6779-3p, hsa-miR-6779-5p, hsa-miR-6780a-3p, hsa-miR-6780a-5p, hsa-miR-6780b-5p, hsa-miR-6783-3p, hsa-miR-6783-5p, hsa-miR-6784-3p, hsa-miR-6785-5p, hsa-miR-6787-5p, hsa-miR-6788-3p, hsa-miR-6788-5p, hsa-miR-6789-3p, hsa-miR-6790-3p, hsa-miR-6790-5p, hsa-miR-6791-3p, hsa-miR-6792-3p, hsa-miR-6792-5p, hsa-miR-6794-3p,
hsa-miR-6795-5p, hsa-miR-6796-3p, hsa-miR-6797-5p, hsa-miR-6799-5p, hsa-miR-6801-5p, hsa-miR-6802-5p, hsa-miR-6804-5p, hsa-miR-6806-3p, hsa-miR-6807-5p, hsa-miR-6808-3p, hsa-miR-6808-5p, hsa-miR-6809-3p, hsa-miR-6811-3p, hsa-miR-6813-3p, hsa-miR-6813-5p, hsa-miR-6814-5p, hsa-miR-6815-5p, hsa-miR-6818-3p, hsa-miR-6820-3p, hsa-miR-6821-3p, hsa-miR-6822-5p, hsa-miR-6823-5p, hsa-miR-6825-5p, hsa-miR-6826-5p, hsa-miR-6827-3p,
hsa-miR-6827-5p, hsa-miR-6828-5p, hsa-miR-6829-3p, hsa-miR-6831-5p, hsa-miR-6832-3p, hsa-miR-6833-3p, hsa-miR-6833-5p, hsa-miR-6834-3p, hsa-miR-6834-5p, hsa-miR-6835-3p, hsa-miR-6836-3p, hsa-miR-6838-5p, hsa-miR-6839-5p, hsa-miR-6840-3p, hsa-miR-6843-3p, hsa-miR-6844, hsa-miR-6845-3p, hsa-miR-6847-3p, hsa-miR-6847-5p, hsa-miR-6848-3p, hsa-miR-6849-3p, hsa-miR-6852-3p, hsa-miR-6852-5p, hsa-miR-6854-3p, hsa-miR-6856-5p,
hsa-miR-6858-3p, hsa-miR-6858-5p, hsa-miR-6859-5p, hsa-miR-6860, hsa-miR-6861-3p, hsa-miR-6862-3p, hsa-miR-6862-5p, hsa-miR-6865-5p, hsa-miR-6866-3p, hsa-miR-6866-5p, hsa-miR-6869-5p, hsa-miR-6870-5p, hsa-miR-6873-3p, hsa-miR-6873-5p, hsa-miR-6875-3p, hsa-miR-6875-5p, hsa-miR-6876-5p, hsa-miR-6878-3p, hsa-miR-6879-3p, hsa-miR-6879-5p, hsa-miR-6880-5p, hsa-miR-6881-3p, hsa-miR-6882-5p, hsa-miR-6883-5p, hsa-miR-6884-3p,
hsa-miR-6884-5p, hsa-miR-6885-5p, hsa-miR-6887-5p, hsa-miR-6888-5p, hsa-miR-6889-5p, hsa-miR-6890-3p, hsa-miR-6891-3p, hsa-miR-6891-5p, hsa-miR-6892-3p, hsa-miR-6892-5p, hsa-miR-6893-5p, hsa-miR-6894-5p, hsa-miR-6895-3p, hsa-miR-7-1-3p, hsa-miR-7-2-3p, hsa-miR-7-5p, hsa-miR-708-3p, hsa-miR-708-5p, hsa-miR-7106-3p, hsa-miR-7106-5p, hsa-miR-7109-5p, hsa-miR-7111-3p, hsa-miR-7111-5p, hsa-miR-7150, hsa-miR-7151-3p,
hsa-miR-7152-5p, hsa-miR-7153-5p, hsa-miR-7154-3p, hsa-miR-7154-5p, hsa-miR-7155-5p, hsa-miR-7156-3p, hsa-miR-7156-5p, hsa-miR-7160-5p, hsa-miR-7161-5p, hsa-miR-7162-3p, hsa-miR-744-5p, hsa-miR-758-3p, hsa-miR-758-5p, hsa-miR-759, hsa-miR-760, hsa-miR-761, hsa-miR-762, hsa-miR-765, hsa-miR-766-3p, hsa-miR-766-5p, hsa-miR-767-5p, hsa-miR-769-5p, hsa-miR-7703, hsa-miR-7704, hsa-miR-7705,
hsa-miR-7843-3p, hsa-miR-7843-5p, hsa-miR-7844-5p, hsa-miR-7845-5p, hsa-miR-7847-3p, hsa-miR-7848-3p, hsa-miR-7851-3p, hsa-miR-7853-5p, hsa-miR-7854-3p, hsa-miR-7973, hsa-miR-7977, hsa-miR-802, hsa-miR-8052, hsa-miR-8057, hsa-miR-8059, hsa-miR-8060, hsa-miR-8062, hsa-miR-8063, hsa-miR-8065, hsa-miR-8070, hsa-miR-8073, hsa-miR-8076, hsa-miR-8077, hsa-miR-8078, hsa-miR-8079,
hsa-miR-8081, hsa-miR-8082, hsa-miR-8083, hsa-miR-8084, hsa-miR-8085, hsa-miR-8087, hsa-miR-8089, hsa-miR-8485, hsa-miR-873-3p, hsa-miR-874-3p, hsa-miR-874-5p, hsa-miR-875-3p, hsa-miR-876-5p, hsa-miR-877-3p, hsa-miR-877-5p, hsa-miR-885-3p, hsa-miR-887-5p, hsa-miR-889-3p, hsa-miR-892c-5p, hsa-miR-920, hsa-miR-92a-1-5p, hsa-miR-92a-2-5p, hsa-miR-92a-3p, hsa-miR-92b-3p, hsa-miR-93-3p,
hsa-miR-93-5p, hsa-miR-935, hsa-miR-936, hsa-miR-939-3p, hsa-miR-939-5p, hsa-miR-940, hsa-miR-942-3p, hsa-miR-942-5p, hsa-miR-944, hsa-miR-9500, hsa-miR-96-3p, hsa-miR-96-5p, hsa-miR-98-3p, hsa-miR-98-5p, hsa-miR-99a-3p, hsa-miR-99a-5p, hsa-miR-99b-3p
